Organism: Homo sapiens
Source: Enrichr library TRANSFAC and JASPAR PWMs
Set type: genes with a predicted binding motif of a transcription factor near the promoter
Resource: http://jaspar.genereg.net/html/DOWNLOAD/

Genes (108):
SS18L2, CHST10, FADD, HFE, NPW, LIPE, MAP2K7, GABPB2, RENBP, CRNN, TMEM82, WDR54, FBXO32, RPN1, NEK9, CAMLG, PNPLA6, GSTT1, KISS1R, USP44, TMEM160, NOSTRIN, TUBA3E, RCC1, SPDEF,
SOST, PCK2, EPCAM, TSR2, ENTPD8, TNPO2, ACOT7, PLA2G2D, FYN, SELENOV, UGT3A2, VANGL1, TRIQK, IL12RB1, DLG3, CCDC121, TMED6, ASB9, IHO1, GPNMB, IDE, EBI3, SNRNP25, PIMREG, SH3BP2,
ERV3-1, HERC2, C10orf55, PRKAR2B, TRMT9B, REPS2, NT5C3A, CMSS1, RNF114, CDKN2D, THAP3, DEFB110, CCDC74A, KIR2DL1, RPS19, TOR1AIP2, CCDC74B, TROAP, TUBA3D, SEMA4C, FGFBP3, UBIAD1, OLFML2B, EIF2AK2, TMEM150A,
HVCN1, KDM4C, SNRNP70, ZNF358, SLC18B1, MOK, GPAA1, BORCS7, USP30, TGFB1I1, CYLD, HIPK1, ZBTB6, PIGX, CFAP45, H3-5, LOC390940, TTC17, DLGAP1, DMRTC1B, PEMT, DEPDC7, TADA2A, C11orf87, TMEM94,
PXMP2, DBF4B, STAP2, DMRTC1, KIF1B, DNAJC5G, PALM2AKAP2, PNP

Gene list: MYOD1 (human)
